# L-alpha-amino acid transmembrane transport

Organism: Schizosaccharomyces pombe
Source: Gene Ontology annotations
Aspect: biological process
Evidence codes: IEA electronic annotation; IMP mutant phenotype

The directed movement of L-alpha-amino acid across a membrane by means of some agent such as a transporter or a pore.

Genes annotated directly (4):
- pet802 (S-adenosylmethionine transporter): involved in, IEA
- SPOM_SPBC365.16 (uncharacterized protein): involved in, IEA
- pet801 (mitochondrial carrier, S-adenosylmethionine): involved in, IEA
- atg22 (vacuolar amino acid transmembrane transporter Atg22): involved in, IMP PMID:21307582

Further genes annotated to more specific terms (13):
- agp3 (amino acid transporter)
- avt3 (vacuolar amino acid transmembrane transporter Avt3)
- avt5 (vacuolar amino acid transmembrane transporter Avt5)
- btn1 (battenin CLN3 family protein)
- cat1 (plasma membrane arginine/lysine amino acid transmembrane transporter Cat1)
- fnx1 (vacuolar amino acid transmembrane transporter Fnx1)
- fnx2 (vacuolar amino acid transmembrane transporter Fnx2)
- odc1 (2-oxoadipate/2-oxoglutarate transporter)
- ort1 (carboxylic acid transporter)
- SPOM_SPBPB10D8.01 (cysteine transporter)
- SPOM_SPCPB1C11.03 (cysteine transporter)
- vba2 (vacuolar amino acid uptake transporter)
- ymc1 (transporter Ymc1)

Identifier: GO:1902475
Parent terms: is a amino acid transmembrane transport; is a L-amino acid transport; is a carboxylic acid transmembrane transport
Child terms with annotated genes: L-glutamate transmembrane transport (2); L-aspartate transmembrane transport (1); L-histidine transmembrane transport (3); L-tyrosine transmembrane import into vacuole (1); L-serine transmembrane import into vacuole (1); L-ornithine transmembrane transport (2); L-lysine transmembrane transport (7); L-cysteine transmembrane transport (2); L-valine transmembrane transport (1); L-leucine import across plasma membrane (1); L-arginine transmembrane transport (5)
